Organism: Homo sapiens
Source: Enrichr library GO Biological Process 2026
Set type: genes annotated to a Gene Ontology biological process
Resource: http://www.geneontology.org/

Genes (502):
ADRM1, AFG2B, AGAP3, AMBRA1, AMFR, ANAPC11, ANKIB1, ANKRD9, APC, APC2, APPBP2, AREL1, ARIH1, ARIH2, ARK2N, ARMC5, ARMC8, ARRB1, ARRB2, ARRDC1, ASB1, ASB11, ASB2, ASB7, ASB9,
ATE1, ATXN3, ATXN3L, AXIN1, AXIN2, BAG6, BFAR, BIRC2, BMAL1, BTRC, CBL, CBLC, CCIN, CDC23, CDC34, CHFR, CHMP1A, CHMP1B, CHMP2A, CHMP2B, CHMP3, CHMP4A, CHMP4B, CHMP4C, CHMP5,
CHMP6, CHMP7, CLOCK, CNOT4, COP1, COPS3, CRBN, CSNK1A1, CTNNB1, CUL1, CUL2, CUL3, CUL4A, CUL4B, CUL5, CUL7, CUL9, DCAF1, DCAF11, DCAF13, DCST1, DDB1, DDIT3, DERL1, DERL2,
DERL3, DNAJB2, DTL, DTX3L, DTX4, EDEM1, ELOB, ELOC, ENC1, ERCC8, FAF1, FBXL14, FBXL17, FBXL19, FBXL22, FBXL4, FBXL7, FBXO10, FBXO11, FBXO21, FBXO22, FBXO28, FBXO31, FBXO4, FBXO44,
FBXO45, FBXO7, FBXO8, FBXO9, FBXW11, FBXW4, FBXW5, FBXW7, FBXW8, FEM1A, FEM1B, FEM1C, GAN, GET4, GID4, GID8, GSK3A, GSK3B, HACE1, HECTD3, HECW1, HECW2, HERC3, HERC4, HERC5,
HERC6, HERPUD1, HUWE1, IFI27, ITCH, IVNS1ABP, KAT5, KBTBD12, KBTBD13, KBTBD2, KBTBD3, KBTBD4, KBTBD6, KBTBD7, KBTBD8, KCMF1, KCTD10, KCTD13, KCTD17, KCTD2, KCTD21, KCTD5, KCTD6, KEAP1, KIF12,
KIF14, KLF1, KLHDC2, KLHDC3, KLHL1, KLHL10, KLHL11, KLHL12, KLHL13, KLHL14, KLHL15, KLHL17, KLHL18, KLHL2, KLHL20, KLHL21, KLHL22, KLHL23, KLHL24, KLHL25, KLHL26, KLHL27, KLHL28, KLHL29, KLHL3,
KLHL30, KLHL31, KLHL32, KLHL34, KLHL35, KLHL36, KLHL38, KLHL4, KLHL40, KLHL41, KLHL42, KLHL5, KLHL6, KLHL7, KLHL8, KLHL9, LIAT1, LNX1, LOC122513141, LRRC58, LRRC75A, LZTR1, MAEA, MAGEF1, MARCHF6,
MARCHF8, MDM2, MIB1, MKLN1, MKRN2, MTA1, MVB12A, MVB12B, MYCBP2, MYLIP, NDFIP1, NDFIP2, NEDD4, NEDD4L, NEDD8, NFE2L2, NHLRC1, NHLRC3, NPLOC4, NSFL1C, NTAN1, NUB1, OS9, OTUD7A, OTUD7B,
PCBP2, PCNP, PELI1, PEX10, PEX12, PINK1, PJA2, PLAA, PML, PPP1R11, PPP2R5C, PRAME, PRAMEF1, PRAMEF10, PRAMEF11, PRAMEF12, PRAMEF13, PRAMEF14, PRAMEF15, PRAMEF17, PRAMEF18, PRAMEF19, PRAMEF2, PRAMEF20, PRAMEF22,
PRAMEF25, PRAMEF26, PRAMEF27, PRAMEF33, PRAMEF4, PRAMEF5, PRAMEF6, PRAMEF7, PRAMEF8, PRAMEF9, PRKN, PSMA1, PSMA2, PSMA3, PSMA4, PSMA5, PSMA6, PSMA7, PSMA8, PSMB1, PSMB10, PSMB11, PSMB2, PSMB3, PSMB4,
PSMB5, PSMB6, PSMB7, PSMB8, PSMB9, PSMC1, PSMC2, PSMC3, PSMC4, PSMC5, PSMC6, PSMD1, PSMD11, PSMD12, PSMD13, PSMD14, PSMD2, PSMD3, PSMD4, PSMD6, PSMD7, PSMD8, PSMD9, PSMF1, PTPN23,
RAB40A, RAB40B, RAB40C, RAD23A, RAD23B, RANBP10, RANBP9, RBBP6, RBCK1, RBX1, RC3H1, RC3H2, RCHY1, RFFL, RHOBTB2, RHOBTB3, RLIM, RMND5A, RMND5B, RNF11, RNF111, RNF114, RNF115, RNF122, RNF123,
RNF125, RNF126, RNF128, RNF13, RNF130, RNF133, RNF139, RNF14, RNF144A, RNF144B, RNF145, RNF146, RNF148, RNF149, RNF150, RNF151, RNF166, RNF167, RNF168, RNF185, RNF186, RNF187, RNF19A, RNF19B, RNF20,
RNF213, RNF215, RNF216, RNF217, RNF25, RNF26, RNF34, RNF4, RNF40, RNF41, RNF43, RNF5, RNF6, RNF7, RNF8, RPGR, SEM1, SH3BGRL, SHARPIN, SIAH1, SIAH2, SIAH3, SIRT1, SIRT2, SKP1,
SKP2, SMAD6, SMURF1, SMURF2, SOCS2, SOCS7, SPOP, SPOPL, SPSB1, SPSB2, SPSB3, SPSB4, SQSTM1, STUB1, SYVN1, TAF1, TBL1X, TBL1XR1, TBX21, TMEM129, TNFAIP1, TNFAIP3, TOLLIP, TOM1L1, TOPORS,
TRIM13, TRIM2, TRIM25, TRIM26, TRIM28, TRIM3, TRIM31, TRIM32, TRIM36, TRIM45, TRIM48, TRIM71, TRIM72, TRIM9, TRIP12, TRPC4AP, TSG101, TTC3, UBA1, UBA6, UBAP1, UBAP1L, UBD, UBE2A, UBE2B,
UBE2C, UBE2D1, UBE2D2, UBE2D3, UBE2D4, UBE2E1, UBE2G1, UBE2G2, UBE2H, UBE2I, UBE2J2, UBE2K, UBE2L3, UBE2L5, UBE2L6, UBE2N, UBE2R2, UBE2S, UBE2U, UBE2W, UBE3A, UBE3B, UBE3C, UBE3D, UBE4A,
UBE4B, UBL4A, UBL7, UBQLN1, UBQLN2, UBQLN3, UBQLN4, UBQLNL, UBR1, UBR2, UBR3, UBR4, UBR5, UBXN1, UBXN11, UBXN2A, UBXN2B, UBXN7, UCHL1, UFD1, UHRF1, USP17L24, USP28, USP33, USP44,
USP9X, VCP, VHL, VPS28, VPS37A, VPS37B, VPS37C, VPS37D, VPS4A, VPS4B, WDR26, WDR81, WDR91, WWP1, WWP2, XBP1, YPEL5, ZER1, ZFAND2A, ZFAND2B, ZNRF1, ZNRF2, ZNRF3, ZNRF4, ZRANB1,
ZSWIM8, ZYG11B

Gene list: Ubiquitin-dependent Protein Catabolic Process (GO:0006511)
